Organism: Homo sapiens
Source: ChEA3 tissue library, cervix
Content: genes co-expressed with the factor in samples of this tissue

Co-expressed genes (300):
TSPAN18, DNM1, CAMK1D, CREB3L2, GATAD2B, TMED11P, FSTL4, POLHP1, ARHGAP35, PEG10, TSHZ2, ABC13-47488600E17.1, LARP1, GABRQ, PRKCA, RP11-49I11.2, CTA-313A17.5, HPR, RP11-243J16.8, CSTPP1, SCMH1, PP2D1, SPDYE22P, REDIC1, MLLT1,
AL596220.1, MAP4, MTUS2, RP11-20I20.1, RP11-413N13.1, WNK1, RP1-136J15.1, RP11-212D19.5, NFIC, RP11-47I22.4, INSRR, CLDN2, COBL, FNDC9, OVCH1, COL25A1, FAM117B, RPRD2, HDAC4, RPL12P20, FOXP4, AC073657.1, OSBPL10, RP11-462D18.2, TENM1,
CLEC16A, AC012513.4, CTD-2010I16.1, RP11-46A10.8, ERGIC1, KRT86, SF3A3P2, CAV3, SLCO1C1, AC068491.3, AC002400.1, GTF2IRD1, NEGR1, RNF212, RP11-46A10.6, ABL1, UCP3, ADARB1, FABP5P4, THRA, MINDY1, GABRA3, FGFRL1, PACS1, RP11-536C10.3,
GNAL, EXOC4, B4GALT1, LPCAT1, NECTIN4-AS1, CCDC83, GS1-124K5.10, KRT17P7, GIPC3, HTT, ADGRD1, FBXO10, PDE1C, RP11-391L3.5, SLC9A5, TEX38, RP11-598P20.3, DNAH17, MRPL35P1, FADS1, TFAP2E, FAM221B, AGGF1P8, KAT6A, HECW1,
GALNT2, DENND1A, HR, BAZ1B, RHBDL3, ZNF469, POGZ, ARHGAP17, SCARA3, LIX1L, EPB41, AMMECR1LP1, KANK4, CTAGE14P, CYCSP52, TNPO3, SYNPO, AC013399.3, RCVRN, CTD-2138O14.1, AADACL3, RAB3C, RP11-2H8.3, COX7CP1, GLI2,
ITGB1BP2, ADGRG1, SPDYE2B, RP11-692M12.5, PITPNC1, ITPRIP, SPTLC3, POLR3D, SRRM2, ARNT, OLFM1, CRTC1, CYFIP2, ROBO1, ZNF29P, LRP11, AC131263.1, SLC22A14, HS6ST3, CTD-2017C7.3, RP11-427P5.3, RP11-235P11.1, AC127070.1, NUTM2F, KLHDC9,
RP11-81B10.2, SLC35F3, FADS2, CIMIP2B, RP11-11N6.1, SYF2P2, HIPK2, TEAD1, LA16C-431H6.6, PDE3A, MARK3P3, MINDY4, RPSAP67, IQCE, CMIP, CTD-2228K2.2, JADE2, RCC2P7, GOLGA2P4, RP11-697E2.10, SLC8A3, ST8SIA3, PLCB4, TRIM60P19, WFDC12,
EPB41L2, RP11-715F3.1, STK33, RP11-639E23.1, PTP4A1, RP11-255A11.4, MTCYBP11, KIAA1549, BRD4, GPC5, KLHL25, NNT, COL8A1, RP11-629O1.3, GATAD2A, MKI67P1, SH3BP5, NCOR2, ARR3, SH3BP4, RP11-9M16.3, ACTN4, PLEKHH1, PHF19, ALPL,
SPDYE2, YPEL5P2, AKT2, AC083862.6, IFNA13, ANO7, HNRNPUL1, MROH5, KCNIP3, PHYKPL, RP11-17P16.2, LDLRAD4, SPDYE21, AC008759.1, OR7E117P, GCNT7, MTRNR2L11, PATE2, CYP2F1, RP11-548K12.12, ZNF587P1, ATP8B2, TVP23BP1, TBC1D16, PDE4A,
EVA1C, NOP9, MYOCD, RPL7P21, GAB1, CHADL, KIRREL1, ETS2, ANK1, CTC-303L1.1, RCC2P8, PRDX3P2, NLRP6, RP11-927P21.12, RP11-527L4.9, CYCSP11, NPR3, COL4A3, CHD3, TCEA1P4, RP1-223H12.5, AC010970.2, AL138479.3, CTC-493P15.2, RGP1,
SRCAP, RPS16P5, SMARCC1, SPINK13, TBXT, OR2AE1, OPN1SW, AC079753.4, RP11-359B20.1, TARM1, COX5BP2, RP11-214K3.5, UBE2CP3, RP11-553L6.3, ATP5MC1P6, SPATA32, C1orf146, RP13-685P2.7, RP5-1073F15.1, SMOC1, PPP1R1C, CCDC172, COX6B2, DRP2, MTCYBP14,
BP-2171C21.5, SPDYE4, H2AZP4, SELENOV, MLNR, SH3GL1P1, CUL4A, TTC23L, RPS2P41, MTATP6P24, GLIS1, AMIGO3, RP11-203I16.7, SLC23A1, ZC3H11D, MED1, RP11-101O6.2, RP11-115M14.1, MTCO2P1, LUZP2, TTC7A, RLIMP2, DUX4, RP11-302M6.4, COP1P1

Transcription factor: CUX1 (cut like homeobox 1)
